calcium ion transport from cytosol to endoplasmic reticulum
Homo sapiens, Gene Ontology annotations

The directed movement of calcium ion from cytosol to endoplasmic reticulum.

Identifier: GO:1903515
Parent terms: is a cytosol to endoplasmic reticulum transport; is a calcium ion transmembrane transport
Aspect: biological process
Evidence codes: IDA direct assay; IEA electronic annotation

Genes annotated directly (2):
- ATP2A2 (ATPase sarcoplasmic/endoplasmic reticulum Ca2+ transporting 2): involved in, IDA PMID:16402920; IDA PMID:28890335; IEA
- ATP2A3 (ATPase sarcoplasmic/endoplasmic reticulum Ca2+ transporting 3): involved in, IDA PMID:15028735; IEA
